MP_SMALL_MOLARS
Mus musculus, MSigDB 2026.2.Mm, Mammalian Phenotype Ontology

reduced size of the most posterior teeth located on either side of the jaw, and characterized by a large crown and broad chewing surface

Exact source: MP:0006402

Members (13):
Edaradd, Lrp6, Ascl5, Edar, Fgf10, Fam20c, Nectin1, Ctnnb1, Runx2, Bcl11b, Wnt10a, Fam20a, Eda
